OACp4C
Homo sapiens, Harmonizome dataset Sanger Dependency Map Cancer Cell Line Proteomics

cell line derived from -666 (Catalogue of Somatic Mutations In Cancer)

Link: https://cellmodelpassports.sanger.ac.uk/passports/SIDM00445
Set type: cell line
Association: gene-cell line associations by differential expression of genes across cell lines
Measurement: protein expression by mass spectrometry

Higher abundance (98):
A2M ABCB8 ABCD3 ABCF2 ADAR ALDH1A2 ALDH1B1 ALPK3 B4GALT5 BAIAP2L1 BCKDHA BCKDHB BET1 BZW1 CAB39 CAB39L CAPG CDCA7L CENPF CHMP1B CLPTM1L COL19A1 COPD2 COX14 CPM
CPS1 DDX21 DENND5B DNAJB12 DNAJC10 ERMP1 FANCI FASTKD5 FDX1 FGF11 FH FLAD1 GGCX GNL2 GOLPH3 GPRC5A GSTK1 HAUS3 HDDC3 HGFAC HSD17B12 HSPA5 IL18 LCLAT1 LPGAT1
LRCH4 LRPAP1 LXN MCU MFF MICU1 MPZL2 MRRF MTPAP NADK2 NME3 NSUN2 NYX OPA3 PCYOX1 PDCD6 PER3 PLA2G4A POLE PON2 PON3 PPIC PRDX3 PTCD1 RAB31
RABAC1 RETSAT RHOB RWDD1 SCIN SDC4 SIM2 SLC12A7 SLC25A13 SMCHD1 TFB2M TFPI TGOLN2 THUMPD3 TMEM245 TMEM59 TNS3 TOMM5 TRIP13 TTF2 USP39 YES1 ZMPSTE24

Lower abundance (97):
CLCN7 ARL6IP4 TAF9B KDM5B ICAM3 RAP1GAP2 UBE2L6 RFFL STK38 DNM1P26 CLDN3 MAP3K7 YTHDC2 HEXA WDR46 ITIH2 FCHO2 NFATC2IP CEP170B SF3B5 WRNIP1 NPC2 DRD2 ROR1 EFL1
HMMR ANAPC16 CST6 SPC24 RWDD4 DCTN6 MROH2B WDR89 SZRD1 SCUBE1 CDS1 DCTN3 TMEM120A FOSL1 UBXN6 GPHN GCC1 TPR CBX5 IPO9 ASAP1 TRMT1L SCG2 KIF4A MARCKSL1
DDI2 ACTR10 SPTLC2 CHD8 RCOR1 IDUA FAM8A1 GUK1 OGFOD1 PIN4 POLR2D JADE2 SLC30A9 POLA1 TRIM24 HRCT1 FRG1 TRPC3 GLRX5 KAT8 NUBP1 CAMK1D BAZ2A ZHX2 CEL
FAHD2A PAIP2 NUP153 C4A HSP90AB4P POLR2C CHMP4BP1 HSP90AA4P ATG16L1 CMC1 PHPT1 AAMDC PPP2R5D PCIF1 GINS2 SP1 CAAP1 GINS4 MIEF1 MTF2 EPN2 FILIP1L
